Set: influence of ras and rho proteins on g1 to s transition
Species: Homo sapiens
Database: Harmonizome dataset Biocarta Pathways
Link: http://cgap.nci.nih.gov/Pathways/BioCarta/h_RacCycDPathway
Set type: pathway
Association: protein-pathway associations from curated pathways
Measurement: association by literature curation

Genes (28):
HRAS PIK3CA RAC1 CDKN1A CDK4 CCND1 RHOA PAK1 AKT1 CDKN1B IKBKB MAPK3 NFKBIA TFDP1 PDPK1 E2F1 CDK2 CHUK MAPK1 PIK3R1 RAF1 IKBKG MAP2K1 MAP2K2 RELA
CCNE1 CDK6 RB1
